LymphaticEndothelialCells_Norrmen09_99genes
Homo sapiens, GeneSigDB

Table S1. Differentially expressed genes from microarray analysis of intestinal LECs (iLECs) versus dermal LECs (dLECs); comparison of expression profiles of 5 dLEC and 6 iLEC samples from different persons; Genes downregulated in iLECs

Tissue: Lymphatic Endothelial Cells
Study organism: Human
Platform: affy_U133A
Source paper: PMID 19965622, TableS1b1

Genes (94):
- AC012379.1
- ACAP2 (ArfGAP with coiled-coil, ankyrin repeat and PH domains 2)
- APBB2 (amyloid beta precursor protein binding family B member 2)
- APOD (apolipoprotein D)
- ASAP2 (ArfGAP with SH3 domain, ankyrin repeat and PH domain 2)
- C6orf62 (chromosome 6 open reading frame 62)
- CALD1 (caldesmon 1)
- CCNG2 (cyclin G2)
- CD164 (CD164 molecule)
- CDC50A (cell division cycle 50 P4-ATPase accessory subunit A)
- CDH5 (cadherin 5)
- CEP57 (centrosomal protein 57)
- CHMP1B (charged multivesicular body protein 1B)
- DARS1 (aspartyl-tRNA synthetase 1)
- EFCAB14 (EF-hand calcium binding domain 14)
- EIF3M (eukaryotic translation initiation factor 3 subunit M)
- FEM1B (fem-1 homolog B)
- FGFR1 (fibroblast growth factor receptor 1)
- FKBP1A (FKBP prolyl isomerase 1A)
- GCC2 (GRIP and coiled-coil domain containing 2)
- GMCL1 (germ cell-less 1, spermatogenesis associated)
- GNS (glucosamine (N-acetyl)-6-sulfatase)
- HLA-C (major histocompatibility complex, class I, C)
- IDS (iduronate 2-sulfatase)
- KLHL7 (kelch like family member 7)
- LIMCH1 (LIM and calponin homology domains 1)
- LYPLA1 (lysophospholipase 1)
- MAP1S (microtubule associated protein 1S)
- MBIP (MAP3K12 binding inhibitory protein 1)
- MBNL1 (muscleblind like splicing regulator 1)
- MEF2A (myocyte enhancer factor 2A)
- NDFIP1 (Nedd4 family interacting protein 1)
- NID1 (nidogen 1)
- NIPSNAP2 (nipsnap homolog 2)
- PAIP1 (poly(A) binding protein interacting protein 1)
- PAPOLA (poly(A) polymerase alpha)
- PECAM1 (platelet and endothelial cell adhesion molecule 1)
- PIK3C2A (phosphatidylinositol-4-phosphate 3-kinase catalytic subunit type 2 alpha)
- PKN2 (protein kinase N2)
- PLD1 (phospholipase D1)
- PPM1B (protein phosphatase, Mg2+/Mn2+ dependent 1B)
- PPP1R2 (protein phosphatase 1 regulatory inhibitor subunit 2)
- PRELID3B (PRELI domain containing 3B)
- PRKD3 (protein kinase D3)
- PROSER1 (proline and serine rich 1)
- PUM2 (pumilio RNA binding family member 2)
- QKI (QKI, KH domain containing RNA binding)
- RAB7A (RAB7A, member RAS oncogene family)
- RAD21 (RAD21 cohesin complex component)
- RANBP9 (RAN binding protein 9)
- RAP1A (RAP1A, member of RAS oncogene family)
- RASA1 (RAS p21 protein activator 1)
- RBM12 (RNA binding motif protein 12)
- REST (RE1 silencing transcription factor)
- RHEB (Ras homolog, mTORC1 binding)
- RHOBTB1 (Rho related BTB domain containing 1)
- RP11-404K5.1
- RP4-604K5.1
- SCARB2 (scavenger receptor class B member 2)
- SCP2 (sterol carrier protein 2)
- SEC24D (SEC24 homolog D, COPII component)
- SEPTIN10 (septin 10)
- SERBP1 (SERPINE1 mRNA binding protein 1)
- SH3BGRL (SH3 domain binding glutamate rich protein like)
- SHC1 (SHC adaptor protein 1)
- SLC25A24 (solute carrier family 25 member 24)
- SMAD4 (SMAD family member 4)
- SMC3 (structural maintenance of chromosomes 3)
- SNAP23 (synaptosome associated protein 23)
- SNRK (SNF related kinase)
- SOS2 (SOS Ras/Rho guanine nucleotide exchange factor 2)
- SOX4 (SRY-box transcription factor 4)
- SP2 (Sp2 transcription factor)
- SPTSSA (serine palmitoyltransferase small subunit A)
- STAU1 (staufen double-stranded RNA binding protein 1)
- STXBP3 (syntaxin binding protein 3)
- SUN1 (Sad1 and UNC84 domain containing 1)
- SYDE1 (synapse defective Rho GTPase activating protein 1)
- TANK (TRAF family member associated NFKB activator)
- TIA1 (TIA1 cytotoxic granule associated RNA binding protein)
- TMED7 (transmembrane p24 trafficking protein 7)
- TMEFF1 (transmembrane protein with EGF like and two follistatin like domains 1)
- TRAK1 (trafficking kinesin protein 1)
- TWF1 (twinfilin actin binding protein 1)
- UBE2E3 (ubiquitin conjugating enzyme E2 E3)
- UBE2G1 (ubiquitin conjugating enzyme E2 G1)
- UBE2K (ubiquitin conjugating enzyme E2 K)
- UFL1 (UFM1 specific ligase 1)
- WWTR1 (WW domain containing transcription regulator 1)
- YES1 (YES proto-oncogene 1, Src family tyrosine kinase)
- YTHDF2 (YTH N6-methyladenosine RNA binding protein F2)
- ZBED4 (zinc finger BED-type containing 4)
- ZFAND5 (zinc finger AN1-type containing 5)
- ZMYND11 (zinc finger MYND-type containing 11)
